GO term: protein-containing complex destabilizing activity
Species: Sus scrofa
Database: Gene Ontology annotations
Description: A molecular function that involves direct binding to one of the subunits of a protein-containing complex and promoting the dissociation of one or many subunits. This often happens by changing the conformation of the protein being bound, which decreases its affinity for the rest of the complex.
Identifier: GO:0140776
Parent terms: is a molecular_function
Child terms with annotated genes: ATP-dependent protein disaggregase activity (3); microtubule destabilizing activity (7)
Aspect: molecular function
Evidence codes: IBA biological aspect of ancestor; IEA electronic annotation

Genes annotated directly (4):
- FIGNL1 (fidgetin like 1): enables, IEA
- MPO (myeloperoxidase): enables, IEA
- NOTUM (notum, palmitoleoyl-protein carboxylesterase): enables, IBA; IEA
- PCSK1N (proprotein convertase subtilisin/kexin type 1 inhibitor): enables, IEA

Further genes annotated to more specific terms (9):
SPAST CLPB KATNA1 KATNAL2 FIGNL2 KATNAL1 FIGN HSPA8 VPS4A
